Organism: Homo sapiens
Source: Rat Genome Database disease ontology annotations
Evidence codes: IAGP association of genotype and phenotype

Genes annotated directly (1):
- NOP56 (NOP56 ribonucleoprotein): IAGP from ClinVar; IAGP from OMIM; IAGP from ClinVar PMID:25741868

Disease: spinocerebellar ataxia 36
An autosomal dominant cerebellar ataxia that is characterized by progressive ataxia, dysarthria, hyperreflexia, sensiorineural hearing loss and muscle atrophy, has material basis in mutation in the NOP56 gene.
Identifier: DOID:0050983
Synonyms: SCA36; spinocerebellar ataxia type 36
Parent terms: is a autosomal dominant cerebellar ataxia
